Regulator: Hmgb4 (high-mobility group box 4)
Species: Mus musculus
Database: RegNetwork

Targets (6):
Prss59, Gsg1, Tnp1, Tnp2, H2afb1, Prm2
